Organism: Homo sapiens
Source: miEAA, MNDR precursor

microRNAs (39):
- hsa-let-7b
- hsa-mir-1-1
- hsa-mir-1-2
- hsa-mir-122
- hsa-mir-124-1
- hsa-mir-125b-1
- hsa-mir-126
- hsa-mir-1291
- hsa-mir-133a-1
- hsa-mir-133b
- hsa-mir-134
- hsa-mir-145
- hsa-mir-150
- hsa-mir-155
- hsa-mir-181a-1
- hsa-mir-186
- hsa-mir-195
- hsa-mir-19b-1
- hsa-mir-208a
- hsa-mir-208b
- hsa-mir-21
- hsa-mir-223
- hsa-mir-23a
- hsa-mir-30a
- hsa-mir-30c-2
- hsa-mir-30d
- hsa-mir-320b-1
- hsa-mir-328
- hsa-mir-34a
- hsa-mir-361
- hsa-mir-380
- hsa-mir-486-1
- hsa-mir-497
- hsa-mir-499a
- hsa-mir-519e
- hsa-mir-663b
- hsa-mir-874
- hsa-mir-92a-1
- hsa-mir-99a

microRNA set: Acute myocardial infarction
